Organism: Xenopus tropicalis
Source: Gene Ontology annotations
Aspect: biological process
Further genes annotated only to more specific terms: 495
Evidence codes: IBA biological aspect of ancestor; ISS sequence or structural similarity

Genes annotated directly (4):
- ube2m (ubiquitin conjugating enzyme E2M): acts upstream of or within, ISS
- hhat (hedgehog acyltransferase): involved in, IBA
- loxl2 (lysyl oxidase like 2): acts upstream of or within, ISS
- ubl5 (ubiquitin like 5): involved in, IBA

GO term: protein modification process
The covalent alteration of one or more amino acids occurring in proteins, peptides and nascent polypeptides (co-translational, post-translational modifications). Includes the modification of charged tRNAs that are destined to occur in a protein (pre-translation modification).
Identifier: GO:0036211
Synonyms: cellular protein modification process; process resulting in protein modification; protein modification
Parent terms: is a protein metabolic process; is a macromolecule modification
Child terms with annotated genes: protein phosphorylation (4); protein dephosphorylation (2); protein lipidation (2); protein deglycosylation (3); protein alkylation (4); protein histidyl modification to diphthamide (6); peptide cross-linking (13); protein oxidation (1); protein nucleotidylation (1); peptidyl-arginine modification (1); peptidyl-glutamic acid modification (4); peptidyl-glycine modification (1); peptidyl-lysine modification (27); peptidyl-methionine modification (1); N-terminal protein amino acid modification (4); protein deacylation (2); protein acylation (7); post-translational protein modification (444); protein denucleotidylation (1); protein delipidation (1); protein de-ADP-ribosylation (3)
